TAPBP (Homo sapiens): relations recorded in MSigDB transcription factor motif sets

TAPBP has its expression controlled by BPTF; DBP; FOXA1; IRF1; IRF2; IRF7; IRF8; PBX1; PITX2; POU3F2; STAT1; STAT2.